Transcription factor: Gapdh (glyceraldehyde-3-phosphate dehydrogenase)
Species: Mus musculus
Database: TransmiR v3, ChIP-seq

Level 1: binding at a predicted promoter (1):
mmu-mir-101c
